# NONHSAG025813

Organism: Homo sapiens
Source: miEAA, NPInter mature

microRNAs (11):
hsa-miR-217-5p, hsa-miR-7153-5p, hsa-miR-613, hsa-miR-338-3p, hsa-miR-493-5p, hsa-miR-379-3p, hsa-miR-491-3p, hsa-miR-146b-5p, hsa-miR-299-3p, hsa-miR-382-5p, hsa-miR-146a-3p
